Organism: Homo sapiens
Source: Harmonizome dataset Pathway Commons Protein-Protein Interactions
Set type: interacting protein
Association: protein-protein associations from low-throughput or high-throughput protein-protein interaction data
Measurement: association by data aggregation

Genes (37):
PLCG1, COPS4, SRC, CAPN1, EPB41L1, PSMA6, CUL4A, SART3, FYN, PSMB7, PPP4R3A, CASP3, LRBA, PIK3R1, GRB2, NCK1, ELAVL1, CASP7, PCLAF, PPFIA1, RPP38, ABL1, UBC, PPFIA4, CASP1,
CAPN2, PSMB3, PPFIA2, KIF5B, HTRA1, COPS5, CAPNS1, PPFIA3, PSMA5, CRK, PSMB5, PSIP1

Gene set: CAST
calpastatin. The protein encoded by this gene is an endogenous calpain (calcium-dependent cysteine protease) inhibitor. It consists of an N-terminal domain L and four repetitive calpain-inhibition domains (domains 1-4), and it is involved in the proteolysis of amyloid precursor protein. The calpain/calpastatin system is involved in numerous membrane fusion events, such as neural vesicle exocytosis and platelet and red-cell aggregation. The encoded protein is also thought to affect the expression levels of genes encoding structural or regulatory proteins. Alternatively spliced transcript variants encoding different isoforms have been described. [provided by RefSeq, Jun 2010] (NCBI Entrez Gene Database, 831)
Link: http://www.ncbi.nlm.nih.gov/gene/831
